Organism: Homo sapiens
Source: Harmonizome dataset CORUM Protein Complexes
Set type: protein complex
Association: protein-protein complex associations from curated complexes
Measurement: association by literature curation

Genes (9):
- AP1B1 (adaptor related protein complex 1 subunit beta 1)
- AP1M1 (adaptor related protein complex 1 subunit mu 1)
- AP1M2 (adaptor related protein complex 1 subunit mu 2)
- AP1S3 (adaptor related protein complex 1 subunit sigma 3)
- AP1AR (adaptor related protein complex 1 associated regulatory protein)
- AP1G2 (adaptor related protein complex 1 subunit gamma 2)
- AP1G1 (adaptor related protein complex 1 subunit gamma 1)
- AP1S2 (adaptor related protein complex 1 subunit sigma 2)
- AP1S1 (adaptor related protein complex 1 subunit sigma 1)

Gene set: Gamma-BAR-AP1 complex
Link: http://mips.helmholtz-muenchen.de/genre/proj/corum/complexdetails.html?id=144
